positive regulation of cardiac muscle cell proliferation
Gallus gallus, Gene Ontology annotations

Any process that activates or increases the frequency, rate or extent of cardiac muscle cell proliferation.

Identifier: GO:0060045
Parent terms: is a positive regulation of cell population proliferation; is a positive regulation of cardiac muscle tissue growth; is a regulation of cardiac muscle cell proliferation
Regulates: positively regulates cardiac muscle cell proliferation
Aspect: biological process
Evidence codes: IEA electronic annotation

Genes annotated directly: involved in, IEA (11):
BMP10, BMPR1A, ERBB4, GLI1, NOTCH1, PIM1, RBPJ, TBX2, TBX20, YAP1, ZFPM2
